Kearns-Sayre syndrome
Mus musculus, Rat Genome Database disease ontology annotations

A chronic progressive external ophthalmoplegia characterized by progressive external ophthalmoplegia, pigmentary retinopathy, and one or more of heart block, cerebellar ataxia, or a cerebrospinal fluid protein level above 100 mg/dl, that has material basis in deletion of mitochondrial DNA. Onset is before 20 years of age.

Identifier: DOID:12934
Synonyms: chronic progressive external ophthalmoplegia with myopathy; CPEO with myopathies; CPEO with myopathy; CPEO with ragged-red fibers; Kearn Sayre Mitochondrial Cytopathy; Kearns-Sayre Mitochondrial Cytopathy
Parent terms: is a cardiomyopathy; is a retinitis pigmentosa; is a chronic progressive external ophthalmoplegia; is a syndrome; is a Mitochondrial Cytopathy
Evidence codes: IAGP association of genotype and phenotype; IMP mutant phenotype; ISO sequence orthology

Genes annotated directly (4):
- Il1a (interleukin 1 alpha): ISO from CTD PMID:7979221
- Il1b (interleukin 1 beta): ISO from CTD PMID:7979221
- Ppargc1a (peroxisome proliferative activated receptor, gamma, coactivator 1 alpha): IMP PMID:23406886
- Tfam (transcription factor A, mitochondrial): IAGP from MouseDO
